Organism: Homo sapiens
Source: Probes & Drugs

Targets (7):
- MTOR (mechanistic target of rapamycin kinase): biochemical pActivity 5.09
- PI4KB (phosphatidylinositol 4-kinase beta): biochemical pActivity 5.4
- PIK3CA (phosphatidylinositol-4,5-bisphosphate 3-kinase catalytic subunit alpha): biochemical pActivity 6.02
- PIK3CB (phosphatidylinositol-4,5-bisphosphate 3-kinase catalytic subunit beta): biochemical pActivity 5.42
- PIK3CD (phosphatidylinositol-4,5-bisphosphate 3-kinase catalytic subunit delta): biochemical pActivity 6.09
- PIK3CG (phosphatidylinositol-4,5-bisphosphate 3-kinase catalytic subunit gamma): biochemical pActivity 7.62; cellular pActivity 6.96
- PIK3R1 (phosphoinositide-3-kinase regulatory subunit 1): biochemical pActivity 6.02

Compound: PD128798
